# Medroxyprogesterone acetate

Organism: Homo sapiens
Source: DSigDB
Evidence: PubChem bioassay activity

Targets (10):
- ALDH1A1 (aldehyde dehydrogenase 1 family member A1): Potency 31.6228 uM
- ERG (ETS transcription factor ERG): Potency 25.1189 uM
- NR3C1 (nuclear receptor subfamily 3 group C member 1): Potency 0.0219 uM; Ratio Potency (uM) 0.0337801 uM; Potency 0.0379 uM; Ratio Potency (uM) 0.10543 uM
- CFTR (CF transmembrane conductance regulator)
- NFE2L2 (NFE2 like bZIP transcription factor 2): Potency 0.1836 uM; Potency 0.2593 uM; Ratio Potency (uM) 27.2783 uM; Potency 27.306 uM
- PRKN (parkin RBR E3 ubiquitin protein ligase): Potency 31.6228 uM
- AR (androgen receptor): Potency 0.0086 uM; Potency 0.0106 uM; Ratio Potency (uM) 0.122922 uM; Ratio Potency (uM) 0.15089 uM
- CYP3A4 (cytochrome P450 family 3 subfamily A member 4): Potency 15.8489 uM
- NPSR1 (neuropeptide S receptor 1): Potency 2.5119 uM
- TDP1 (tyrosyl-DNA phosphodiesterase 1): Potency 16.3601 uM; Potency 18.3564 uM
